Gene set: viii
Species: Homo sapiens
Database: Harmonizome dataset GeneRIF Biological Term Annotations
Set type: biological term
Association: gene-biological term associations from literature-supported statements describing functions of genes
Measurement: association by literature curation

Genes (54):
- ADAMTS13 (ADAM metallopeptidase with thrombospondin type 1 motif 13)
- BCAP31 (B cell receptor associated protein 31)
- BDNF (brain derived neurotrophic factor)
- CA8 (carbonic anhydrase 8 (inactive))
- CD44 (CD44 molecule (IN blood group))
- CD81 (CD81 molecule)
- COL8A2 (collagen type VIII alpha 2 chain)
- CXCL8 (C-X-C motif chemokine ligand 8)
- DMPK (DM1 protein kinase)
- DYRK4 (dual specificity tyrosine phosphorylation regulated kinase 4)
- EGFR (epidermal growth factor receptor)
- EPOR (erythropoietin receptor)
- ERCC1 (ERCC excision repair 1, endonuclease non-catalytic subunit)
- F10 (coagulation factor X)
- F12 (coagulation factor XII)
- F2 (coagulation factor II, thrombin)
- F3 (coagulation factor III, tissue factor)
- F5 (coagulation factor V)
- F7 (coagulation factor VII)
- F8 (coagulation factor VIII)
- F8A1 (coagulation factor VIII associated 1)
- F9 (coagulation factor IX)
- FGA (fibrinogen alpha chain)
- FGG (fibrinogen gamma chain)
- G6PD (glucose-6-phosphate dehydrogenase)
- HMOX1 (heme oxygenase 1)
- IL10 (interleukin 10)
- KDR (kinase insert domain receptor)
- LDLR (low density lipoprotein receptor)
- LMAN1 (lectin, mannose binding 1)
- LMAN1L (lectin, mannose binding 1 like)
- LRP1 (LDL receptor related protein 1)
- LRP2 (LDL receptor related protein 2)
- LTB4R (leukotriene B4 receptor)
- MAP3K1 (mitogen-activated protein kinase kinase kinase 1)
- MARCHF4 (membrane associated ring-CH-type finger 4)
- MARCHF8 (membrane associated ring-CH-type finger 8)
- MCFD2 (multiple coagulation factor deficiency 2, ER cargo receptor complex subunit)
- NEIL1 (nei like DNA glycosylase 1)
- NEIL2 (nei like DNA glycosylase 2)
- NF2 (NF2, moesin-ezrin-radixin like (MERLIN) tumor suppressor)
- NTHL1 (nth like DNA glycosylase 1)
- OPRM1 (opioid receptor mu 1)
- OVOL2 (ovo like zinc finger 2)
- PLA2G2A (phospholipase A2 group IIA)
- PPL (periplakin)
- PROS1 (protein S)
- PSMD2 (proteasome 26S subunit ubiquitin receptor, non-ATPase 2)
- SLC4A11 (solute carrier family 4 member 11)
- SLC5A5 (solute carrier family 5 member 5)
- STK38 (serine/threonine kinase 38)
- TNF (tumor necrosis factor)
- VLDLR (very low density lipoprotein receptor)
- VWF (von Willebrand factor)
